# Handgrip myotonia

Organism: Homo sapiens
Source: Human Phenotype Ontology gene annotations

Difficulty releasing one's grip associated with prolonged first handgrip relaxation times.

Genes with this phenotype in their diseases (6):
- ACTA1 (actin alpha 1, skeletal muscle): Zebra body myopathy (ORPHA:97240, very frequent)
- CLCN1 (chloride voltage-gated channel 1): myotonia congenita, autosomal dominant (OMIM:160800, 5/9)
- CNBP (CCHC-type zinc finger nucleic acid binding protein): myotonic dystrophy type 2 (OMIM:602668, 1/1)
- HINT1 (histidine triad nucleotide binding protein 1): Autosomal recessive axonal neuropathy with neuromyotonia (ORPHA:324442, frequent)
- PURA (purine rich element binding protein A): PURA-related severe neonatal hypotonia-seizures-encephalopathy syndrome due to a point mutation (ORPHA:438216, occasional)
- SCN4A (sodium voltage-gated channel alpha subunit 4): Paramyotonia congenita of Von Eulenburg (ORPHA:684, frequent); paramyotonia congenita of Von Eulenburg (OMIM:168300, 2/2); potassium-aggravated myotonia (OMIM:608390, 1/2); 1 more

Identifier: HP:0012899
Synonyms: Grip myotonia
Parent terms: is a Myotonia
